Organism: Homo sapiens
Source: Harmonizome dataset CTD Gene-Disease Associations
Set type: disease
Association: gene-disease associations by manual literature curation
Measurement: association by literature curation

Genes (15):
IL6, POMC, MPO, PTGS2, NOS2, TNF, IL10, IL1B, IL1A, VIM, SERPINB1, ICAM1, CRYAB, IL12A, CALB1

Gene set: Burns
Link: http://ctdbase.org/detail.go?type=disease&acc=MESH:D002056
